Gene list: MLLT1
Species: Homo sapiens
Database: Enrichr library Enrichr Submissions TF-Gene Coocurrence
Set type: genes that most often occur with a transcription factor in gene lists submitted by users
Resource: http://amp.pharm.mssm.edu/Enrichr

Genes (299):
TEAD1, NAV2, H2AX, MAZ, PRKCSH, FOXP1, SOCS3, NFIC, ARID1A, CREBBP, IGF2R, FOXK2, OSBPL5, FSCN1, AKT1, DPYSL2, HOOK2, CADM1, CBX6, CHD4, ULK1, HNRNPU, DLC1, KMT2B, JUNB,
ID3, POLR2A, FZD9, TNRC6B, PLXNA1, MYH9, SLC2A1, UPF1, NIBAN2, BCR, PIEZO1, TINAGL1, GIT1, FOXP4, FGFR1, MPRIP, SMAD3, FASN, MKNK2, TCF3, GSE1, CLIP2, MRPS7, HPCAL1, TRIO,
LRP1, BRD4, EPRS1, PTPRF, CDC42BPB, GRK2, DUSP1, SPRED2, NR5A1, JUND, LRIG1, ILF3, SREBF2, STK11, TLE3, LARP1, DGKZ, KDM4B, NOTCH2, SPEN, KDM6B, UBTF, FANCA, TNS3, DDOST,
HOOK1, ZFP36L2, PKN1, MBD3, ARID1B, NUP210, LDLR, CELSR1, ZFP36L1, SGK1, TRIM8, DLGAP4, MBNL1, NPPC, DNMT1, MLF2, TNK2, DHX8, PML, KHSRP, NOL6, ZFHX3, IGF1R, PDLIM7, PXDN,
KLF13, ACTN1, JARID2, DNMT3A, ACTB, MARCKSL1, RARA, CKB, MNT, CHD7, NFIA, CTDSP2, ID2, RAPGEF1, ZC3H18, HMGA1, BAZ2A, PKM, SVIL, SREBF1, ZYX, SYNPO, NOTCH1, MYC, GPI,
EFNA2, SRM, NDST1, WIZ, ZBTB20, RCC2, CCND3, ATP11A, RFX1, MYO9B, RRBP1, UHRF1, MAP2K2, ARID3A, MRTFA, AHDC1, GATAD2A, SRCAP, NFIX, PTP4A3, BCL3, CCND2, ACTN4, SCAF1, PLXNB2,
AGRN, BHLHE40, CACNA1A, PRRC2A, SMAD7, CHERP, ANKRD52, MYO18A, POLR1G, SMARCA4, EEF2, TCOF1, ZMIZ1, PIGU, SH3GL1, FKBP5, ETV6, ANKRD11, HCFC1, EPN1, PLEC, TRIM28, THBS1, HIPK2, EHD1,
PRKCE, DPP9, POLR1B, CHD6, EPHA2, RFX2, DOT1L, DNPEP, ADRM1, REXO1, ZMIZ2, CIC, MELTF, MLLT6, MARK2, PITRM1, IRS2, TET3, FOSL2, TFRC, RREB1, DDR2, NCOA3, GDF15, INF2,
JUP, TNS1, ITM2C, ECE1, SSBP4, ZFPM1, AGAP3, INTS1, NCLN, PRRC2B, PDPK1, TIMP2, NPM1, HDAC4, RUNX1, IRF2BP2, TSC2, KLF6, SBNO2, HHAT, FLNB, SRRM2, VEGFA, ARHGEF12, BRD2,
TNRC18, MLXIP, AGO2, RPTOR, VAV2, RAI1, MRPS12, CARM1, NCOR2, RHOB, LTBP4, TBC1D16, FOXK1, PLXND1, SEC16A, COL18A1, BCAR1, DAB2IP, AURKB, MEF2D, MYO1C, CCND1, BCL9L, CSNK1G2, MIDN,
TTYH3, MAPK8IP3, CUX1, ABCB1, PRKCA, EPAS1, ATXN1, TRAF3, PER1, SETD1A, TNPO2, PIP5K1C, PRG2, ABR, IQSEC1, DDIT4, SH3PXD2A, EGR1, FEM1C, BAIAP2, ZMYND8, MYO10, MTA1, PTPRS, ARHGDIA,
ZBTB7A, BAG6, EIF4G1, NACC1, SIPA1L3, SCARB1, CDKN1A, MAD1L1, BTG2, JUN, MINK1, NFIB, SSBP3, FBRSL1, CDK6, SLC7A5, RERE, LRP5, RXRA, PTBP1, PRNP, FOXO3, AHNAK, STAT3
